Set: Measles
Species: Homo sapiens
Database: Enrichr library Rare Diseases GeneRIF ARCHS4 Predictions
Set type: genes associated with a disease
Resource: https://www.ncbi.nlm.nih.gov/gene/about-generif

Genes (200):
ARHGAP30, ADGRE2, ITGAX, OASL, GBP2, STK40, RNF19B, DDX60L, NFKBIE, ADA2, ARRB2, PFKFB3, MPEG1, UNC93B1, SIGLEC1, ARHGAP45, NCKAP1L, LILRB2, TRAF1, SLAMF7, TNIP1, LCP1, MOB3C, GPR132, NFKB2,
ELF4, SQOR, AOAH, SLC2A6, TYROBP, TNFRSF1B, AMPD3, TOM1, PRKCD, TMEM127, LYN, MYO1G, PILRA, TGFB1, NPL, CYTH4, CLEC4E, ARAP1, IL17RA, IFIT3, WAS, TAP1, CSK, PPM1M, IRF7,
HLA-E, CYBA, NCF1B, PARP10, PARP14, ICAM1, FCGRT, C3AR1, PPP1R18, CEBPB, ELL, LITAF, MYD88, DOCK2, SIGLEC9, IL10RA, THEMIS2, MX1, CCR5, EHD1, GRAMD1A, ZC3H12A, FCGR2B, EHBP1L1, OSCAR,
STAT6, ADAM8, C5AR1, LGALS9, NCF1C, OAS1, NINJ1, CMPK2, PLAUR, STX11, LILRB4, SLC15A3, ISG20, CD40, SMAP2, HLA-DRB1, SLC43A2, DTX3L, GPR84, HCK, TBXAS1, PTAFR, FCER1G, ADGRE5, ARHGAP27,
VASP, STXBP2, CD4, LAP3, SECTM1, IRF1, HLA-B, DHX58, TRIM25, PLCB2, SPI1, CD274, PIK3R5, MYO9B, EPSTI1, SH3BP1, IFIH1, TCIRG1, LAPTM5, TYMP, APOBR, CTSS, SIRPA, WIPF1, IFI35,
TFEB, FGR, GRN, TLR8, CYBB, TNFAIP2, CASP5, IRF5, RIN3, CTSZ, LRRC25, NCF2, RAPGEF1, ALOX5, MGAT1, TNFRSF14, CD68, BCL3, PLEKHO1, MYO1F, NADK, IFI30, GMIP, PIK3AP1, RELB,
NFKB1, EFHD2, PTPN6, MAPKAPK2, NLRC5, LILRB1, HCLS1, RASSF5, AQP9, ZNFX1, CD86, ACSL1, IFNGR2, CCRL2, CCR1, LCP2, OGFR, CD53, NFAM1, TLR2, RPS6KA1, LILRA6, GNAI2, ADORA2A, CSF2RB,
IL1RN, GPSM3, HELZ2, LSP1, MAN2B1, LILRB3, TICAM1, NCF1, VAV1, CYTH1, IRF9, OAS2, PLEKHO2, HLA-A, MX2, RHOG, PARP12, NOD2, TLR4, MSC, AP5B1, PSAP, FMNL1, EMILIN2, SBNO2
